Organism: Mus musculus
Source: Enrichr library Allen Brain Atlas
Set type: genes expressed above or below the brain average in a brain structure
Resource: http://www.brain-map.org/

Up-regulated or higher (301):
Pum1, Gpr61, Plch1, Lima1, Slc4a10, Onecut2, Mdga2, Ooep, Grb7, Pth2r, Tmem138, Zfp593, Grp, Mkln1, Rbm15b, Psd3, Dsc3, Entpd8, Nfix, Tle4, Ushbp1, Trpt1, Ppm1m, Tmem44, Adgra2,
Eif2ak4, Nr4a2, Epha3, Klf5, Otol1, Cdrt4, Cenpt, Tex10, Mc2r, Cobll1, Hsd17b6, Hs6st3, Ccn3, Atp10a, Tnnt3, Prlhr, Sptlc1, Ubiad1, Adgre1, Cbln4, Pcf11, Zan, Slc1a2, Cdh2, Chd2,
Snx5, Eeig1, Rph3al, Parp14, Atg10, Lpcat3, Ube2q1, Zc3h14, Nudcd3, Irx6, Sike1, Thra, Ppp4r3b, Cdc25b, Mdfic, Rogdi, Ppp1r14c, Mrpl37, Wdsub1, Os9, Pinx1, Dus1l, Pitx2, Nxnl1, Il1rapl2,
Srp14, Slc8a1, Usp10, Snrnp27, Rbfa, Cmbl, Hic1, Nkap, Slc25a44, Megf8, Zp2, Htr1a, Rxfp1, Rai14, Rxrb, Yme1l1, Elk3, Rnft2, Rxfp2, Lim2, Samd7, Ube2i, Bmp4, Cldn1, Thap2,
Dtx1, Rdh10, Dct, Hectd2, Zfp64, Dbnl, Ctsg, C1ORF116, Abhd14b, Noazfp, Gpd2, Tmc6, Creb3, Tgfb3, Msh4, Tceal5, Jag2, Topors, Gnpda1, Prg2, Hand1, Sephs2, Mcm7, Tmem100, Adgrg2,
Thoc3, Mrpl55, Igfbp5, Ptx3, Dbt, Ptcra, Sox21, Abca6, Khdrbs2, Podnl1, Dppa2, Llgl2, Pgm2, Angpt1, Spg11, Wfs1, Adgra3, Arhgef7, Vmo1, St3gal1, Spry1, Ckap2, Metrnl, Scnn1a, Zfp560,
Arf4, Acot1, Necab1, Macrod2, Dsg2, Pask, Ppp1r3b, Trpv6, Tmeff1, Sstr1, Vta1, Wfdc1, Cbln3, Vezf1, Cntnap3, Mpdu1, Dcc, Maco1, Alox15, Fbxl6, Barx2, Adcy6, Fgf2, Mdp1, Tnfaip8l3,
Tex13a, Brd9, Pxdn, ZNF648, Pbx2, Larp1, Exosc6, Col5a1, Ptprk, Rgs18, Fstl3, Ntsr1, Prpf38a, Ccdc148, Exoc3l, Sema3c, Col23a1, Lhfpl1, Lhx2, Ap1m2, Med12, Dsc2, Chek1, Plxdc2, Ptrh2,
Fxyd5, Slc30a7, Mvp, Uncx, Tmem38a, Arsb, Nacc1, Aacs, Cep55, Rspo2, Ess2, Gins3, Nlrp6, Arl11, Pla2g15, Pcgf1, Rgs3, Zfp512, Gmip, Csf3r, Tslp, Trps1, Ush1c, Ferd3l, Cfap52,
Tfpt, Exph5, Sprr1a, Fn1, Nkain2, Gmpr2, Siglecg, Prph, Satb1, Gosr1, Yju2, Ykt6, Trib2, Kif15, Cpe, Sh3bp1, Arid4b, Abca8b, Riok3, Lpar3, Sec16a, Cpt1c, Timm22, Rcsd1, Pggt1b,
Ccn2, Patz1, Mucl3, Adcy8, Zdhhc5, Hdac5, Cdh20, Pigw, Tex264, Dcn, Pou2af3, Erap1, Ncoa2, Castor2, Ilf2, Tcf4, Fem1a, Bmp3, Junb, C1qtnf7, Pcdhb12, Dab2ip, Col19a1, Ezh2, Alk,
Gpr161, Pxmp2, Cd44, Tnpo3, Edar, Sinhcaf, Slc10a7, Nrp1, Slc35f1, Grm2, Fbln2, Chrd, Mrps31, Kif23, Cxcr4, Gabra5, Stag1, Bmal2, Fbf1, Trpc5, Fyb2, Eif2b4, Tmem245, Ift172, Rab38,
FLJ22184

Down-regulated or lower (300):
Abhd4, Actr5, Adad2, Adamtsl4, Adhfe1, Akap12, Alpk3, Ankfn1, Ano10, Antkmt, Apeh, Arhgap36, Atp11c, B4galnt2, Bank1, Bmx, Bpifa1, Bpnt2, C11ORF65, C12ORF50, C14ORF119, C14ORF80, C15ORF26, C16ORF52, C16ORF54,
C16ORF58, C17ORF67, C1ORF174, C1ORF234, C1ql4, C20ORF196, C2ORF82, C3ORF20, C6ORF118, C6ORF120, C9ORF69, Cacna1c, Cat, Ccdc110, Ccl11, Cd14, Cd209b, Cdr2, Cebpg, Cfh, Chpf, Chrna3, Cib3, Cldn12, Col11a2,
Cpsf2, Ctnnal1, Cyb5d1, Dazap2, Dclre1b, Dcp1b, Ddc, Ddx19b, Ddx52, Derl3, Dguok, Dhrs13, Dnmt3b, Dtd1, Dydc2, Efhc2, Elof1, En1, Enpp4, Entpd2, Ezr, F11, FAM127A, Fam78b, Fcgr2b,
Fggy, Fkbp9, Fpgs, Frs3, Ftmt, Fuz, Gabrg1, Gins2, Gk2, Glb1l, Glp1r, Glra1, Glyat, Gml, Gmnn, Gnb3, Golgb1, Gpr183, Gpx2, Greb1, Gstcd, H1f3, Hacl1, Hadha, Hadhb,
Hepacam2, Hgs, Hpn, Hydin, Ier3ip1, Il6st, Immt, Iqcj, Isl2, Itgam, Itgav, Itpkb, Jak3, Jam2, Kcne3, Kcnh2, Kcnk16, Klf1, Klf15, Klhl1, Klk6, Krtdap, Lcn9, Ldlr, Lingo4,
Lipt2, Lman2l, Lmf1, Lonp2, Lrig1, Lrp2bp, Lrrc20, Lrrc3c, Lrrtm2, Ly75, Marchf8, Meox2, Mesd, Mkrn3, Mmel1, Mmp15, Mmp7, Mrap2, Mrpl1, Mrpl19, Msi1, Msl1, Musk, Myh10, Myo18a,
Nanos1, Nenf, Nfatc1, Nfatc2, Nhlrc2, Nodal, Nog, Nol7, Npepl1, Nphs1, Nrip2, Nsun7, Oasl2, Odad1, Or2ag1, Or2b11, Or52b4, Or6f1, Or6s1, OR7A17, Ostc, Otop3, Padi2, Pank2, Pappa2,
Parn, Parp12, Pax2, Pcsk6, Pdcd2l, Pdcl3, Pde3a, Pde7a, Pdyn, Penk, Pglyrp2, Phactr4, Pik3cg, Pik3r4, Pkn2, Pknox1, Plaat1, Plce1, Pld5, Plekhh2, Plin3, Plod1, Pm20d2, Poc1b, Postn,
Ppm1n, Ppp1r27, Ppp1r3f, Ppp4r1, Ppy, Prdx4, Prdx5, Prpsap2, Psmg2, Pstpip2, Ptbp2, Pttg1ip, Ptx4, Pym1, Rag2, Rasl11a, Rassf6, Rassf8, Rassf9, REG1B, Ric8b, Rit1, Rrad, Rrm2b, Rspo1,
Sall4, Sat1, Scg2, Scn10a, Senp5, Shld2, Shox2, Sigirr, Slc1a7, Slc25a34, Slc30a10, Slc35a3, Slc5a9, Slc7a10, Snrnp48, Sox15, Spag7, Spats1, Spesp1, Srd5a2, Srebf1, Stag2, Steap2, Sufu, Sv2c,
Tas1r3, TAS2R16, Tbc1d10c, Tbc1d8b, Tbx2, Tchp, Tdrd1, Thnsl1, Timm23, Tjp3, Tlk2, Tll2, Tm7sf2, Tm9sf4, Tmc4, Tmc7, Tmco1, Tmem196, Tmem26, Tmem47, Tmem67, Tmf1, Tmx3, Top3a, Tpcn2,
Trmu, Trnt1, Tspan7, Tsr2, Txndc8, Ube2o, Ube2t, Upk1b, Upk3b, Uqcrc2, Usp6nl, Uts2, Vcl, Vwf, Wdfy4, Zbtb12, Zbtb5, Zdhhc22, Zfhx3, Zfhx4, Zfp30, ZNF205, ZNF726, Zpbp, Zswim5

Gene list: Entorhinal area, medial part, dorsal zone, layer 5
